Organism: Homo sapiens
Source: Enrichr library PFOCR Pathways 2023
Set type: genes read from a pathway figure of a published paper
Resource: https://pfocr.wikipathways.org/

Genes (9):
- PDK1 (pyruvate dehydrogenase kinase 1)
- TSC1 (TSC complex subunit 1)
- MTOR (mechanistic target of rapamycin kinase)
- RHEB (Ras homolog, mTORC1 binding)
- RICTOR (RPTOR independent companion of MTOR complex 2)
- MLST8 (MTOR associated protein MLST8)
- PTEN (phosphatase and tensin homolog)
- IRS1 (insulin receptor substrate 1)
- TSC2 (TSC complex subunit 2)

Set: PMC4028840 F1
Study: PMC4028840
